Organism: Homo sapiens
Source: Harmonizome dataset COSMIC Cell Line Gene Mutation Profiles
Set type: cell line
Association: gene-cell line associations by mutation of gene in cell line
Measurement: gene mutation by data aggregation

Genes (1679):
KRTAP19-3, TMEM178A, KIF26A, FOLH1, FGFR3, LCE1A, ABTB1, SPRR1A, OR14I1, TRPC7, ZNF655, ADGRB2, BRSK2, TRIP4, ADGRB3, OR10T2, MINDY4, MROH1, FSTL4, GLB1L3, LRRIQ1, CAMSAP1, PTPN7, PDCD6IP, MYBL2,
CHMP5, TAF1C, ZNF516, CHRNA2, KRT78, ZC3H4, WDFY3, OTOF, PKHD1L1, ZSCAN5C, ROR2, AMPH, NFIA, AK3, SIN3B, NTRK3, ASB15, ZSWIM2, HAUS3, SHC4, NME8, SPP1, PPARGC1A, ZNF713, XKR9,
MIGA2, SYT14, SP140, SLC27A2, RFX4, NOL4, OR10H4, MS4A10, YLPM1, EMILIN2, SPATA16, TSHZ3, NRXN2, PXDNL, OSBPL2, ZNF582, HSDL1, TTL, BRD7, COL2A1, IMPACT, ZNF574, MDH1, ANKRD30B, NOBOX,
PNMA5, RAG1, ADAM21, OR4M2, SMURF1, CCDC39, RB1, VWA3A, RBCK1, SLCO6A1, GAB4, CD1B, ABRA, CLNK, ARHGAP8, OR1B1, DST, ZSCAN18, HOXA2, TDH, GPR65, FAM114A1, OR2AP1, FSIP2, GAK,
KLKB1, KRTAP27-1, SLC38A11, GCNT1, FAT1, PRSS55, OR2F1, ITFG2, UNC5D, NR4A2, GPR27, TRMT9B, TMTC2, DCAF5, OR1N2, RXFP1, PEG10, KIF5C, LAP3, NEFM, NPEPL1, APBA3, AQP7, FHOD3, MYBPC2,
SAMD9, ZNF526, OR8J1, ATP1B2, PCDH8, FBN1, CD1D, PCLO, SBDS, BCL11A, PCDHGA10, PSG1, PXN, IRS1, RMDN3, BICDL1, SLCO2A1, HIVEP2, HERC3, NINL, CFAP46, CES1, ESR1, MYO1B, KIF14,
NKAIN2, NBAS, CCDC54, CCDC60, SNTG2, PLEKHS1, ST13, NPC1, BRCA1, RC3H1, GYG1, MTPAP, MAPK8IP3, TLR4, CEP104, GPR84, OR5B2, LHFPL3, SPRR2E, ATP2B1, ZFC3H1, ACAN, POSTN, RPTN, CHD8,
GABRG3, IBTK, RC3H2, OR2L2, SEMG2, TRPM3, SMC2, WNK2, POM121L2, PSME4, RIMS1, KCND2, TP53, GJD4, MDGA2, LRRTM4, S1PR1, APOB, FMN2, POLG, PIEZO2, ATG2B, SPATA31A6, SLC27A4, POTEA,
VPS35, IQCF2, SHROOM4, ZBTB40, COL22A1, TMEM204, A1CF, PTPRB, USP51, EFCAB7, CDHR3, CNST, LIPI, C3, SPSB4, GMNC, HEATR5A, ZNF268, USP39, TMPRSS12, ZNF337, LGI2, C1QL3, FBXL17, MORC3,
RANBP2, KIF18A, SHLD2, PARP14, ARID1A, PNKP, WDR49, ARIH1, CADM2, FYB1, ALPK3, PRR14L, SCN10A, SYT6, MMP16, KIAA1217, WIZ, DSCAML1, GIMAP4, FBXL7, CFAP65, STON1-GTF2A1L, LMTK2, FANK1, FKBP1C,
GPRC5B, STON1, ARHGAP22, DOK2, PPOX, PAMR1, TRIM48, MAGEB18, TFEC, ODAD1, PMFBP1, ORC1, ZNF28, ATP8B4, GBA1LP, DPPA2, OR4A15, MAP3K5, TKFC, PPP1R11, RNF121, NFKB2, TSPYL5, SLITRK3, COL5A1,
TAS2R1, ZNF704, FLG2, SEL1L, BCKDK, NR1H4, HCN1, RAB11FIP1, RGS20, RPL10L, PAPPA, PKN3, PACSIN1, PLEC, MARCO, GMPS, SECISBP2, KIF26B, HPSE2, SETD7, AHCY, TSHR, KAT6A, HEXIM1, KLK2,
OR5T3, LINGO1, ASIC2, AHNAK2, OR10AG1, RSRC1, UPK3BL1, RAI1, TAS2R41, AHCTF1, TIAM1, CDH23, AAK1, MEIS1, MYOCD, NEFH, BRPF1, B3GAT1, GDF5, EPHA3, PLEK, UCK2, BICD2, SLC22A11, TMTC1,
VSTM2L, DICER1, PROKR2, MED12L, NCK1, VPS50, ARHGEF18, CCDC59, PHKB, FRG2B, WAS, XKR3, EPHA5, TGFB1, PLXNA4, TRPM6, ZNF341, OR8I2, USF3, CEMIP2, ZNF331, METTL2B, VSTM1, TNRC6B, OR5K3,
CCDC88B, SPIRE2, PARD3B, CNTNAP4, PEBP1, DEPDC5, PTGER2, NECTIN3, ZNF687, LIMCH1, DPYS, CCR3, SACS, MROH2B, COL24A1, KCNK18, OR13C9, TMEM135, DCLK3, KIF23, NR5A2, TMBIM4, NAV3, ANK2, FAT4,
FEZ2, PRIM2, HOXD13, TARBP1, CANX, PCDHGB2, EPG5, NCAN, TRMT13, CSMD2, TGFBI, SPANXN2, HOXD4, PDSS1, ABCE1, AVL9, ADGRA1, ULK4, KCNAB1, WNT1, RYR3, OR4C46, NPR1, PLEKHA4, OR2G6,
DCUN1D5, NBEA, EML5, PSTPIP1, SNX29, ADAD2, PROX1, PEAK1, TET2, SLC38A4, DACH1, PTN, KCNG4, ZSCAN5B, SSH3, OR5L2, TSHZ2, GPNMB, WEE2, TSPAN14, OR1C1, TCF20, LRRC10, AP2B1, SLAMF7,
UNC5C, NMT2, DRD3, ADGRG4, NOTCH2NLA, CRB1, KSR2, ZNF804B, ZC3H6, LMO4, ADCY2, HELZ2, FAM193A, IFNA2, SCN1A, SNAI2, R3HDM1, CHST6, TP53BP2, ALDOA, VCAN, TTN, PRDM2, ZBTB2, COL3A1,
FBP1, GATAD2A, MYRIP, SH3BP1, ZNF169, P4HB, SLC5A12, ARHGEF4, EPHB6, DUXA, SYCP2, XPO7, TTBK1, STYXL2, GCSAM, CADPS, NT5C2, ABCA8, CCDC97, TEX15, ASTN2, ZIC4, RIN2, ZKSCAN3, SYCP1,
CSF1R, PCDHB15, MARK4, ZNF850, ADAMTS20, ZNF619, ABCB1, GMEB1, PDE11A, USP14, CDC25B, FBLN2, TNR, BTG4, USO1, IPMK, FAM151A, YES1, OR2G2, CNGB3, DTX1, CDH17, TMEM175, KLHL29, LMNB2,
PAX3, SIK1, PCDH11X, TGFBR1, PAQR7, HEG1, KLHDC1, FOXD4L5, GRIPAP1, HLX, SMR3B, OVCH2, ABCC6, H4C3, PCNX3, OBSCN, LARGE1, NPAS4, HECW1, LEF1, TANC1, PTGS1, SLF1, FBXW7, RYR2,
INO80E, ADGB, MIA3, TRIM64C, ATOSA, CIC, TMEM237, SLC13A1, CYP2B6, CADM3, ZFPM2, STAB2, MYO9A, MTMR8, LTN1, ADAMTS19, IRX3, SV2B, SMS, MSR1, TTC6, DNA2, INTS3, NOX3, MYH1,
PSD3, KIR2DL3, AIRE, PAQR9, ZSCAN30, TOR1A, RANGAP1, KLRC3, LRP1B, PSG9, GRID1, CCL4L1, ZDBF2, PPP4R2, CCDC157, INSRR, OR8H2, PDE1B, CDH9, RDH11, KRT83, DDX11, CCDC180, BBS7, HERC2,
AGFG2, TXNIP, CLP1, ZNF638, KCNJ4, TNRC6C, KIF5A, SWT1, HEPACAM2, ZNF705G, NLGN4X, GABPA, PRDM9, CFHR5, MUC3A, ARHGAP29, SGK1, CRISP3, ARHGAP42, ASB10, SCYL2, EFL1, CTNND2, RASAL1, TMEM38B,
ISLR2, CHN2, DNM1, MAP1A, ZFAND2B, FRG1, SLC4A7, KRT72, PDE3A, SCAF11, GORAB, PRB3, ARHGAP6, RPS6KL1, ATXN3, SLC9B2, IQGAP3, UBE3A, SPTBN4, ANKZF1, MUC12, MYCN, TERF1, SPATA31D1, RTN2,
RUNX2, PABIR2, GYG2, SULF2, COL18A1, GAPVD1, TRIM47, MUC4, ACTN2, CTNNA2, SCN9A, AZI2, DUS3L, TMEM132B, PDE4D, WIPF1, GUCY1A2, SH3TC2, SEMA6D, ZNF462, FARP2, ATP6V0E2, GYPB, NXN, FOXB1,
RSPH4A, OR5M3, CDC42BPB, ZNF667, USP40, DLGAP4, PIK3CG, APOL5, OBP2A, OR8B8, MYT1L, SAP25, RAD17, FCRL1, HEMK2, RIBC2, ALCAM, CEP131, COL21A1, GBP4, GP1BA, NT5E, ZBTB1, ANKRD27, FREM3,
CTAGE1, DSP, CYLC2, UBR5, HNRNPH3, VAV1, CPNE4, NIPAL3, MXRA5, SMAD9, OR6K2, KRTAP4-8, PUS7L, RASA3, ASPM, IRX2, RHBDD1, PDGFRB, RIF1, BBOX1, DGKB, RGS7, ERCC2, TRPV5, KALRN,
SORCS2, VPS37C, AMBRA1, KRABD1, ATP10A, NELL1, PNLIPRP1, NIPBL, USP31, MUC3B, PSMA2, OR4K17, LRBA, CNTNAP5, CDR1, KDR, MTTP, KIF19, HS3ST2, POTEF, GNA13, RPL7A, MYBPH, NWD2, MEMO1,
MTHFD1L, UNC80, GLIS3, RRN3, SPATA18, ASXL3, RTN3, DNAJB12, ATP4A, ETV3, ADAMTS12, DPP9, OR5K2, ZAP70, PNPLA5, CDH10, RESP18, DHX15, CD86, CHCHD5, HS3ST3A1, CSRNP3, NUDT9, RAB40A, ZEB2,
MAEL, COL15A1, SFPQ, ZBTB39, NGLY1, NPY5R, TRIM67, ZCCHC8, TUBGCP6, INHA, OR2T12, CD177, MYO3A, RPRD2, RNF180, PLIN3, SAMHD1, KRTAP19-4, VIRMA, DIP2A, PCDHB18P, ZSCAN1, CNTN2, PRKCG, WWP1,
BCHE, CXCL12, SYNE1, SF3A1, EZH2, PMEL, PTPN13, ADAM19, SLC22A16, UTP3, AMER3, ANO6, SLC35H1, DMRTA2, METTL25B, MYOM2, TMPRSS5, DOCK9, RNGTT, MYH2, ELP2, ASPNAT, PNPLA6, SPSB1, GRIK4,
AGAP3, GATAD2B, TTC27, OR5K4, PCDHGB7, ARAP2, ST7, TTLL12, ZSWIM8, PTPRK, CORO2B, LARP6, DNAH10, OR13C8, SURF2, ZNF260, HK2, COL13A1, TSPOAP1, CUBN, PCSK6, SLC22A25, STRC, NANOS3, SART1,
CACNG6, ADGRF3, CEP250, MAST4, SI, FAT2, LILRA2, FBN2, FLT3, ITIH3, OR1J4, PLIN4, AMY2B, LILRB3, FOXF1, SLC7A3, ADAMTSL3, SPRYD7, TPH2, ADAM22, PLCL1, WDR20, MROH2A, HMCN1, KIAA1755,
BCAN, ARHGEF5, CHAT, TIMM13, SYNPO, DHX38, SANBR, ZNF41, SLC8A1, ZNF493, EPS15, TRPS1, PIK3C2G, MYCBP2, COQ8B, POLE2, CCNYL3, MDH1B, C1QTNF3, ANKRD62, EPHA7, HDAC10, GMPR, COL1A2, TMPRSS9,
OR2M7, ATAD2B, ALPG, SYTL5, FRMPD2, KCNH7, FAT3, NUTM2G, CLEC3A, RP1, NCAM1, COBL, DOP1B, ARFGEF1, COX4I1, BRD3, PRR5-ARHGAP8, VILL, KEAP1, SLC5A1, SYNM, DIO2, RASL11B, ELAVL3, DEGS1,
PLEKHM2, IL2RA, MAP7D2, CDH11, DNAJC2, SLC22A4, SLC35B3, DNAJC12, RORB, COL4A5, NAT9, OR10G4, OR8H3, IL7R, HRH2, CUL9, NDST3, PLPPR5, INSR, OR9G1, WDR75, SCGB1D2, RIMBP3, NPY1R, TAS2R5,
DUSP4, SPHKAP, PGK2, AHNAK, YBX1, PRKACG, DMBT1, SPTA1, MYF6, COL11A1, PRUNE2, ERVFRD-1, FAM47A, KCNK16, PRSS37, HLA-DRB1, MICAL3, TBX5, DAPK1, LRCH2, SLC12A1, SAMSN1, FAM161A, FCGR2A, SLC47A2,
KCNH8, FBXO36, OR5M8, CD207, OPRM1, MYLK, SMC4, SRFBP1, CNTN4, QPCTL, TMEM35A, SLC4A10, FAABTP, SLC8A3, GRK5, CHURC1, KCNJ1, UBE2O, SALL1, GIMAP8, SLIT3, COL26A1, SEMA6A, ZNF208, CKAP2L,
DSCAM, ESPN, C8A, SUN1, CYP2D6, SND1, PREX1, GFOD2, PPEF2, MMUT, WDR17, CHRNB4, PPM1N, GRM5, DYSF, DOCK10, RYR1, UBR3, PCGF5, LRRIQ3, FBXO48, FHAD1, TNRC18, CRLF3, ZNF283,
PKD1L3, FBXO22, DYNC1LI2, SEC14L3, AREL1, DNAH9, SUPT20H, KCNH1, OR5W2, DNAJC21, XYLT1, FNBP1L, CXCL14, REST, BPIFB2, FETUB, TEK, ANKRD52, DYNC2H1, OR2G3, ABCG8, RNF26, TAS2R40, FGG, SCML4,
ELOA2, ABCB10, WSCD2, FRYL, CNTNAP2, USP18, TP63, SOX4, NTN4, ZNF394, MED28, NSUN6, CTTNBP2, ATM, HPGDS, KEL, SSH1, POLE, OR5AS1, ANKRD36, UNC45B, MAMDC4, SPEF1, ZNF780B, TMEM119,
FBXO46, LRRTM3, KATNIP, BMPER, HHIPL2, LILRA6, LTBP1, ZNF628, ASTL, PDE1C, FRMD6, ZNF729, NCCRP1, FMOD, MAGEC3, CD70, TRAF5, NADSYN1, LEPR, ATP5MGL, CREB3L1, KCNH2, KRTAP4-6, FPR1, SPNS2,
IRX1, GPR88, KREMEN2, MARCHF8, AOAH, TRIP12, MAP3K11, PRKCA, PLEKHM1, GKN1, FCN1, SPEF2, ACSM1, ACTRT1, PIH1D2, OR1L6, ERLIN2, CNGA3, FRAS1, ZMYND15, MST1, C2CD3, SMYD5, PRKD1, TMEM63B,
VLDLR, KATNAL2, ZNF605, OR10R2, ABCA13, COL9A3, EML6, DENND2A, FCGBP, ERCC3, TPO, LRRC69, SLC49A4, ZNF257, GNAL, INSIG1, SACK1F, ZNF658, ZRANB3, PRX, TRPA1, MUC17, HIPK2, THADA, SRP9,
ATXN7L1, ADAMTS16, CYP1A2, DCHS2, RELN, OTX2, ZNF654, PRSS58, GOLGA7B, PRAMEF2, MATN4, KRTAP4-11, SERPINI1, TTC39C, TMEM102, NRXN1, TMPRSS15, CXXC1, LETM1, NUP205, ZNF239, KLHL17, SYTL2, ZNF724, CDK5RAP2,
BEND4, FAM13A, OC90, LRRC15, NTPCR, ZNF146, BARHL2, BAHD1, AFG2A, WDR33, FCRL5, ANKRD16, LRFN1, KRT8P11, ZNF827, TRPM8, SEC14L5, ZNF782, GJC3, HGF, OR2M2, TECPR1, WDR70, AKAP6, ALK,
SATB1, MGAM, CGA, CORIN, PRSS1, ACSM2A, RTEL1, ASCC1, VAT1L, RBFOX1, ITGAX, ICE1, TTC14, TXNDC8, FAM9A, IRF2BP1, GK, PDE10A, LAMC3, NHSL1, KRTAP5-3, DNAH14, INPP5D, SCD5, SLPI,
SLC35F3, NAALADL1, PSPH, TRHDE, ELFN1, GPR139, ABI3BP, GRID2, TSPEAR, DOCK4, UBE3C, ZNF691, UGP2, EGFR, ST6GAL2, NUP37, OLFM4, CRACD, PKNOX2, SLFN11, DYNLT3, OMG, PLEKHG2, FXR2, PIP5K1A,
CLDN16, POU4F2, REG1B, FSIP1, ZNF544, PPP1R3A, FAM135B, KIAA0930, UBQLN2, SF1, TNNT1, PASK, SYT3, CALCR, ABCA7, SCN7A, RP1L1, EXOC6B, NDNF, SLC43A1, RAB3GAP1, AHDC1, OR4K13, AVPR1B, TRIO,
KRTAP4-3, SCAF1, MAGEA6, THEMIS, MAGEB10, AFF2, PROC, LRIF1, CTNNA3, MRPS31, ADGRA2, MYOC, MKI67, USH2A, SAXO6, TRPV4, PAPOLA, SLC17A8, CR2, PCDH10, MYF5, GON4L, HSD17B12, PIGL, SYNRG,
EMILIN1, ARHGEF17, PKHD1, ITGB5, GPR15, ITGBL1, RNF113B, KIAA0586, ZP4, CNTN5, NPR3, HS3ST4, KIAA1671, VWA2, WDR27, GALNT14, PDGFRA, TTC38, APBA1, PCMTD1, FBXO34, OR10A2, ESX1, GALNTL5, ZNF235,
DBX2, PPFIA2, ERBB4, RIGI, MEPCE, KCNA4, CEL, C6, OR8K1, CHST5, BCL9L, PLS1, PDXP, TIMM50, KLHL32, OSTN, FOLR1, TRIM49C, MICU3, XIRP2, LCA10, SARS2, GLYATL3, RANBP10, OR8B3,
NCBP2L, NPHP4, GABRA1, KIAA1549, EYA3, CCDC141, OR10K1, PAN3, CACNG5, COL25A1, CEP128, SLC15A3, VIT, LZTS1, PSG8, MEAK7, CCDC142, G3BP2, DEFB115, ROPN1, F11, SORL1, LRRK2, NLRC4, LRPAP1,
PDPR, KIF1A, OTOA, SPRED1, TNKS, MS4A6E, LRP12, FLG, ZNF397, SYCP2L, WDR87, TAB1, KRTAP4-2, TEX101, ZNF285, EPHA1, JMJD1C, FBXL14, SPATA31D4, SVEP1, CCDC102B, SLIT2, SRGAP2, ADGRE1, MYH7B,
ZNF536, KRTAP21-2, DPYSL5, CLCN3, FHDC1, TRIM29, BAG3, TTYH1, PCK2, HTRA3, CEP295, TBC1D5, KIAA1958, BIRC6, OPTC, TAAR8, GRM1, CYP17A1, CNOT10, CCN2, NLRP8, YTHDF3, FIS1, GSN, MYH10,
PACRG, SV2A, ITGA8, OR5D14, TDRD3, DMD, DZIP3, THRAP3, SLC17A9, LAMB1, GASK1B, NAALAD2, OTX1, CYB5R2, ASTN1, ENPEP, PELP1, INHBE, CTXN3, OR10G9, TUBA3E, TUSC3, OR6C75, TRPC6, DCAF4L2,
NALF1, ATP2C2, LRGUK, IGF2BP2, LRRN1, SYT10, MMP17, GRM3, PTCD1, TUBB8, TRIML1, PRKG2, ZNF333, ISLR, DENND5B, OR2A7, NMUR1, OR51T1, FAM47B, POTEC, FLT4, TFB2M, ITPR1, COL17A1, RNASE3,
EID2B, MOGAT2, RBM6, SYDE1, ADGRV1, KCNIP4, WFDC12, ZNF134, HOMER3, MEI1, ZNF804A, RNF43, PTCD3, MUC16, TNIK, IL17RA, EVC2, TEKT3, RTTN, PPP1R42, ANKRD36C, ACVR2B, HCLS1, ITK, MAGI2,
GUCY1A1, CIAO3, OR52E2, ICA1, OTOGL, PRPF40B, NDEL1, ATP11C, KCTD8, ABCB5, COPS5, CLCA4, GARIN6, NLRP14, CFAP91, TJP1, KLHL4, NEUROG2, ADAMTS2, ANKRD18A, MS4A4A, PREX2, FLRT2, PSMA4, RALGPS1,
KMT2C, SIM1, MRGPRE, CDH4, CLCN1, SLC6A15, STXBP5L, MATN2, DKKL1, ZNF385B, RHOA, CDH8, GC, PRDM13, KCNE1, EFCAB8, CNTNAP3, CDHR1, HOXD12, SYT11, ALDH1L1, CARD6, PXDN, HTR3E, OR4N4,
RXYLT1, PML, LMX1A, RMI1, KRT13, KLHL38, VSTM4, CSMD3, ASB13, PCDHGA9, PCDH12, MID1, TNNI3K, THSD7B, GUCY2F, KCNQ2, AARS2, PDHX, STK4, GAL3ST3, RFPL2, CLCN2, DMRT2, IZUMO1R, KCNG3,
CPED1, RABGAP1L, IMPG1, BDP1, PARP8, PCNA, UBN1, MMAB, SPON1, GHR, NEB, PDLIM3, NUP160, UBE2L6, XDH, PHEX, OBP2B, MUC19, KIR2DL1, UBE3D, EIF2D, PHF20L1, BNC1, NFATC1, TP53TG5,
DYNC1H1, BTF3L4, NCAPD3, PPP1R3C, PCDH15, HRNR, PAX4, CCDC191, PDE4DIP, NECAB1, DGKI, MYH13, RRP15, ATP13A4, PTPRJ, CEP192, MTFR2, ZNF233, GABRG2, FSCB, GRIA4, NDST1, CORO2A, GBP5, FMO3,
SCN3A, GAS7, FCSK, PALS1, FLI1, ODC1, P2RX4, RPL13, ARHGEF38, HYDIN, AMBN, NBPF10, RANBP17, OR11G2, TKTL2, KCNJ3, DLG5, AKAP11, JADE3, LOXHD1, EXD2, MMS22L, GLIPR1, FBXO17, EPB41L3,
ZFHX3, SYNCRIP, MAP3K6, PTPRZ1, EIF2AK4, ADGRL3, TNPO2, DDX12P, ANKH, PGM5, PRC1, KCNB2, ALPI, TNFRSF12A, SPTLC3, TMPRSS6, IGSF10, MTR, KIF11, PCF11, RAPGEF2, SLAMF1, TSEN15, DNAH3, CPA5,
CD22, CACNA2D1, KRTAP10-2, DMC1, ZNF43, NPHP3, PSG2, CDK9, HOXA4, HHLA2, GNAT3, SLC27A6, LCORL, PLEKHA2, LRRC27, TINAG, ITPKB, EIF3H, REG3G, TREM2, C8B, PTOV1, TSKU, OR4C15, SEMA3E,
ROBO2, IDUA, NRCAM, PRRC2B

Set: NCI-H2172
disease: non-small cell lung cancer (Cell Line Ontology, CLO_0008061)
